secretion by cell
Macaca mulatta, Gene Ontology annotations

The controlled release of a substance by a cell.

Identifier: GO:0032940
Synonyms: cellular secretion
Parent terms: is a secretion; is a export from cell
Child terms with annotated genes: exocytosis (156); protein secretion (55); L-glutamine secretion (1); glutamate secretion (3); signal release (93); catecholamine secretion (1); secretion by lung epithelial cell involved in lung growth (2); extracellular matrix constituent secretion (1)
Aspect: biological process
Evidence codes: IEA electronic annotation; ISS sequence or structural similarity

Genes annotated directly (1):
- TYRO3 (TYRO3 protein tyrosine kinase): involved in, ISS

Genes annotated directly: involved in, IEA (6):
ABCA12, FURIN, PCSK5, PCSK6, SNRPA1, STX1A

Further genes annotated to more specific terms (228):
ADAM8, PTPRN2, WIPF3, STX19, SNX19, RAB40B, SACM1L, SYTL5, FGF10, FOXD1, F6VJJ8, SYT4, OTOF, TMEM167A, NXPE3, STX17, RPH3AL, NIBAN2, MRGPRX2, GRP, LOC114677063, GPLD1, PDZD11, SCAMP3, SYT11,
WNK4, RAB27B, SYT6, INHBA, TANGO2, FSHR, MON1A, TNFAIP2, RAB12, FFAR4, SV2A, GNAI1, NKD2, SYNGR4, VAMP2, RAB11A, SLC44A4, UNC13B, PPFIA3, A0A1D5QR40, STXBP2, SYTL3, KCNQ1, PRRT2, A0A5F7ZN59,
EDN3, SCAMP2, RAB11FIP5, ARFGEF2, EXOC6, SVBP, SCAMP5, RAB8B, FCGR3, A0A1D5RL51, RAB40AL, LIN7B, RAB3A, LEP, HNF1A, SYT1, SYN1, TSPAN18, CLNK, RAB1A, SNAP29, RAB40C, SYT9, DOC2G, SNAPIN,
NR4A3, FCER1G, EDNRB, SYN3, MYH10, SYT2, SLC18A2, HPS6, BLOC1S6, CDK16, RAB26, SYT8, LOC706599, TANGO6, LOC114675552, FGF7, TSG101, STXBP5L, STX2, SYNGR1, CAVIN1, TSPAN6, BEST1, TMEM79, NAPA,
SYN2, EXOC1, CCL8, SYNGR3, GHRH, WASHC1, NAGPA, EXOC2, RAB27A, EXOC3L1, STX3, MAFA, VIP, PRKACA, PRICKLE1, STEAP2, LIN7A, TVP23B, PORCN, RIMS2, EXOC3L2, STXBP5, VAMP8, ERP29, KCNK1,
RAB13, WLS, EXOC3L4, PARK7, EXOC6B, UNC13C, KIT, SYK, CPLX1, EXOC7, STX11, DOC2A, ZP4, C1QTNF5, ARFGEF1, ARFGAP3, RAB8A, ADAM17, SNCA, SYT13, SYTL1, ABCA1, RAB25, PTPRN, SCN11A,
TMED10, EFR3A, MIA2, RIMS4, CORO1A, SNAP25, RIMS3, STXBP3, CADPS2, NOS2, SYT7, CRHBP, MTTP, TPH1, SNAP47, PPP3CB, SYNGR2, TBX3, SLC30A8, COPS5, WASHC3, GJA1, RAB11FIP1, CPLX3, PLEK,
EDN1, FCER1A, SCAMP1, SNAP23, CCR1, STX1B, A0A5F7ZGV6, ANXA3, SLC38A3, RAB11FIP2, TVP23A, RAB44, RAB31, STX4, RAB40A, SYT5, CCL3, RAB15, PRSS12, EXOC5, CRLF1, MIA3, EQTN, GOLPH3, UNC13A,
EXOC4, RAB11B, APOLD1, RIMS1, GSDMD, CADPS, VAMP7, EXOC8, FGG, TRAPPC11, CCL5, RAB10, SEL1L, GNAQ, RAB3B, FSHB, SYCN, EXOC3, RPH3A, SCAMP4, RAB3D, DOC2B, STXBP1, HNF1B, SYTL2,
MYH9, PRF1, CPLX4
